Gene list: adenine biosynthetic process (GO:0046084)
Species: Danio rerio
Database: FishEnrichr library GO Biological Process GeneRIF Predicted zscore
Set type: genes predicted for the term from their co-expression with genes already linked to it

Genes (60):
- arf1 (ARF GTPase 1)
- aurka (aurora kinase A)
- avd (avidin)
- cdk2 (cyclin dependent kinase 2)
- cdt1 (chromatin licensing and DNA replication factor 1)
- cenpw (centromere protein W)
- cnpy1 (canopy FGF signaling regulator 1)
- ctsba (cathepsin Ba)
- cxadr (CXADR cell adhesion molecule)
- ddx27 (DEAD-box helicase 27)
- ddx39ab (DExD-box helicase 39Ab)
- dhfr (dihydrofolate reductase)
- dkc1 (dyskerin pseudouridine synthase 1)
- dtl (denticleless E3 ubiquitin protein ligase adapter)
- dvl2 (dishevelled segment polarity protein 2)
- eif4ebp3l (eukaryotic translation initiation factor 4E binding protein 3, like)
- elavl1a (ELAV like RNA binding protein 1a)
- elovl7b (ELOVL fatty acid elongase 7b)
- esco2 (establishment of sister chromatid cohesion N-acetyltransferase 2)
- fbl (fibrillarin rRNA 2'-O-methyltransferase)
- gar1 (GAR1 ribonucleoprotein)
- gspt1l (G1 to S phase transition 1, like)
- hells (helicase, lymphoid specific)
- ifi30a (IFI30 lysosomal thiol reductase a)
- mapk14a (mitogen-activated protein kinase 14a)
- metap2b (methionyl aminopeptidase 2b)
- mthfd1b (methylenetetrahydrofolate dehydrogenase (NADP+ dependent) 1b)
- naa10 (N-alpha-acetyltransferase 10, NatA catalytic subuni)
- ncaph (non-SMC condensin I complex, subunit H)
- nherf1a (NHERF family PDZ scaffold protein 1a)
- nme2b.1 (NME/NM23 nucleoside diphosphate kinase 2b, tandem duplicate 1)
- nolc1 (nucleolar and coiled-body phosphoprotein 1)
- nop10 (NOP10 ribonucleoprotein homolog (yeast))
- nucleolin (nucleolin multifunctional protein)
- panx1a (pannexin 1a)
- pcna (proliferating cell nuclear antigen)
- pes1 (pescadillo ribosomal biogenesis factor 1)
- pitpnaa (phosphatidylinositol transfer protein, alpha a)
- polr1c (RNA polymerase I and III subunit C)
- polr1d (RNA polymerase I and III subunit D)
- prim1 (DNA primase subunit 1)
- prmt6 (protein arginine methyltransferase 6)
- rac1a (Rac family small GTPase 1a)
- rarab (retinoic acid receptor, alpha b)
- sae1 (SUMO1 activating enzyme subunit 1)
- sec13 (SEC13 homolog, nuclear pore and COPII coat complex component)
- selenoh (selenoprotein H)
- slc43a1a (solute carrier family 43 member 1a)
- smyd5 (SMYD family member 5)
- snai1a (snail family zinc finger 1a)
- snu13b (SNU13 homolog, small nuclear ribonucleoprotein b (U4/U6.U5))
- ssrp1a (structure specific recognition protein 1a)
- tdgf1 (teratocarcinoma-derived growth factor 1)
- tjp3 (tight junction protein 3)
- tor1 (torsin family 1)
- tp53 (tumor protein p53)
- unga (uracil DNA glycosylase a)
- utp25 (UTP25 small subunit processor component)
- utp4 (UTP4 small subunit processome component)
- ybx1 (Y box binding protein 1)
